GOBP_REGULATION_OF_SKELETAL_MUSCLE_CONTRACTION
Mus musculus, MSigDB 2026.2.Mm, GO biological process

regulation of skeletal muscle contraction

Exact source: GO:0014819

Members (21):
Nr4a1 Dmpk Mylk2 Gnas Prkd1 Kcnj2 Cav3 Kbtbd13 Casq1 Rem1 Strit1 Gsto1 Gstm7 Scn4a Adgrd1 Actn3 Dmd Atp2a1 Myh7 Slc8a3 Grcc10
